ceramide 1-phosphate binding
Drosophila melanogaster, Gene Ontology annotations

Binding to ceramide 1-phosphate.

Identifier: GO:1902387
Parent terms: is a phospholipid binding; is a anion binding; is a ceramide binding
Aspect: molecular function
Evidence codes: IBA biological aspect of ancestor

Genes annotated directly (2):
- CG30392 (uncharacterized protein): enables, IBA
- CG6299 (uncharacterized protein): enables, IBA
